Organism: Homo sapiens
Source: Harmonizome dataset GO Molecular Function Annotations 2015
Set type: molecular function

Genes (22):
- GABRA2 (gamma-aminobutyric acid type A receptor subunit alpha2)
- GABRA4 (gamma-aminobutyric acid type A receptor subunit alpha4)
- GABBR2 (gamma-aminobutyric acid type B receptor subunit 2)
- GABBR1 (gamma-aminobutyric acid type B receptor subunit 1)
- GABRA1 (gamma-aminobutyric acid type A receptor subunit alpha1)
- GABRB2 (gamma-aminobutyric acid type A receptor subunit beta2)
- GABRP (gamma-aminobutyric acid type A receptor subunit pi)
- GABRG2 (gamma-aminobutyric acid type A receptor subunit gamma2)
- GABRB1 (gamma-aminobutyric acid type A receptor subunit beta1)
- GABRD (gamma-aminobutyric acid type A receptor subunit delta)
- GABRR3 (gamma-aminobutyric acid type A receptor subunit rho3)
- GABRQ (gamma-aminobutyric acid type A receptor subunit theta)
- GABRA5 (gamma-aminobutyric acid type A receptor subunit alpha5)
- GABRG3 (gamma-aminobutyric acid type A receptor subunit gamma3)
- GABRR1 (gamma-aminobutyric acid type A receptor subunit rho1)
- GABRR2 (gamma-aminobutyric acid type A receptor subunit rho2)
- GABRG1 (gamma-aminobutyric acid type A receptor subunit gamma1)
- GPR156 (G protein-coupled receptor 156)
- GABRE (gamma-aminobutyric acid type A receptor subunit epsilon)
- GABRB3 (gamma-aminobutyric acid type A receptor subunit beta3)
- GABRA6 (gamma-aminobutyric acid type A receptor subunit alpha6)
- GABRA3 (gamma-aminobutyric acid type A receptor subunit alpha3)

Set: gaba receptor activity
Combining with gamma-aminobutyric acid (GABA), and transmitting the signal from one side of the membrane to the other to initiate a change in cell activity. (GABA, 4-aminobutyrate) is an amino acid which acts as a neurotransmitter in some organisms. (Gene Ontology, GO_0016917)
Link: http://amigo.geneontology.org/amigo/term/GO:0016917
